FAM228B (Homo sapiens): relations recorded in curated interaction databases

FAM228B interacts with ANLN (BioGRID) [PMID 31586073]; AURKB (BioGRID) [PMID 31586073]; CIT (BioGRID) [PMID 31586073]; FZR1 (BioGRID) [PMID 33306668]; KIF14 (BioGRID) [PMID 31586073]; PRKAG3 (BioGRID) [PMID 31900314].